Organism: Homo sapiens
Source: Harmonizome dataset Allen Brain Atlas Adult Human Brain Tissue Gene Expression Profiles
Set type: tissue
Association: gene-tissue associations by differential expression of gene across tissues
Measurement: gene expression by microarray

High expression (108):
- TDO2 (tryptophan 2,3-dioxygenase)
- CSN1S1 (casein alpha s1)
- ITGB1BP1 (integrin subunit beta 1 binding protein 1)
- TMT1B (thiol methyltransferase 1B)
- SH2D1B (SH2 domain containing 1B)
- LCP2 (lymphocyte cytosolic protein 2)
- LINC00545 (long intergenic non-protein coding RNA 545)
- GPR20 (G protein-coupled receptor 20)
- SEC16B (SEC16 homolog B, endoplasmic reticulum export factor)
- TFRC (transferrin receptor)
- LGALS2 (galectin 2)
- DPY19L1 (dpy-19 like C-mannosyltransferase 1)
- GNA14 (G protein subunit alpha 14)
- HAUS7 (HAUS augmin like complex subunit 7)
- PEX14 (peroxisomal biogenesis factor 14)
- TMEM183A (transmembrane protein 183A)
- DLD (dihydrolipoamide dehydrogenase)
- CHCHD4 (coiled-coil-helix-coiled-coil-helix domain containing 4)
- FTH1 (ferritin heavy chain 1)
- CCDC25 (coiled-coil domain containing 25)
- VPS13D (vacuolar protein sorting 13 homolog D)
- COX4I1 (cytochrome c oxidase subunit 4I1)
- VILL (villin like)
- DUXAP10 (double homeobox A pseudogene 10)
- ASGR2 (asialoglycoprotein receptor 2)
- AHSA1 (activator of HSP90 ATPase activity 1)
- LAMA2 (laminin subunit alpha 2)
- GPATCH4 (G-patch domain containing 4 (gene/pseudogene))
- CENPF (centromere protein F)
- NOX4 (NADPH oxidase 4)
- SNRNP25 (small nuclear ribonucleoprotein U11/U12 subunit 25)
- PHF23 (PHD finger protein 23)
- TEX29 (testis expressed 29)
- SMYD2 (SET and MYND domain containing 2)
- PC (pyruvate carboxylase)
- ARL4D (ARF like GTPase 4D)
- RILP (Rab interacting lysosomal protein)
- HIGD1A (HIG1 hypoxia inducible domain family member 1A)
- LAMTOR3 (late endosomal/lysosomal adaptor, MAPK and MTOR activator 3)
- ATG5 (autophagy related 5)
- MTIF2 (mitochondrial translational initiation factor 2)
- LYRM7 (LYR motif containing 7)
- TECTA (tectorin alpha)
- LAIR2 (leukocyte associated immunoglobulin like receptor 2)
- HEXB (hexosaminidase subunit beta)
- HES6 (hes family bHLH transcription factor 6)
- MMACHC (metabolism of cobalamin associated C)
- EFCAB5 (EF-hand calcium binding domain 5)
- SLC39A2 (solute carrier family 39 member 2)
- CYCS (cytochrome c, somatic)
- NDUFA8 (NADH:ubiquinone oxidoreductase subunit A8)
- HEXIM1 (HEXIM P-TEFb complex subunit 1)
- MRPS22 (mitochondrial ribosomal protein S22)
- HPS1 (HPS1 biogenesis of lysosomal organelles complex 3 subunit 1)
- DDX1 (DEAD-box helicase 1)
- CDC123 (cell division cycle 123)
- BCL7B (BAF chromatin remodeling complex subunit BCL7B)
- MORF4L1 (mortality factor 4 like 1)
- TAX1BP1 (Tax1 binding protein 1)
- AMN1 (antagonist of mitotic exit network 1 homolog)
- SAT1 (spermidine/spermine N1-acetyltransferase 1)
- CIDEA (cell death inducing DFFA like effector a)
- WDR41 (WD repeat domain 41)
- ST3GAL1 (ST3 beta-galactoside alpha-2,3-sialyltransferase 1)
- DPM1 (dolichyl-phosphate mannosyltransferase subunit 1, catalytic)
- MAP1A (microtubule associated protein 1A)
- ZFP1 (ZFP1 zinc finger protein)
- KCNJ8 (potassium inwardly rectifying channel subfamily J member 8)
- MICOS10 (mitochondrial contact site and cristae organizing system subunit 10)
- ETF1 (eukaryotic translation termination factor 1)
- MPI (mannose phosphate isomerase)
- GAS2L3 (growth arrest specific 2 like 3)
- TG (thyroglobulin)
- SLC25A25 (solute carrier family 25 member 25)
- AARS1 (alanyl-tRNA synthetase 1)
- UQCR10 (ubiquinol-cytochrome c reductase, complex III subunit X)
- SAP30L (SAP30 like)
- CRYGN (crystallin gamma N)
- PITRM1 (pitrilysin metallopeptidase 1)
- ECHS1 (enoyl-CoA hydratase, short chain 1)
- VRK1 (VRK serine/threonine kinase 1)
- CDKN2C (cyclin dependent kinase inhibitor 2C)
- SELENOT (selenoprotein T)
- DCTN6 (dynactin subunit 6)
- SAP18 (Sin3A associated protein 18)
- UBE2D4 (ubiquitin conjugating enzyme E2 D4)
- UQCRFS1 (ubiquinol-cytochrome c reductase, Rieske iron-sulfur polypeptide 1)
- SATB2-AS1 (SATB2 antisense RNA 1)
- ARHGAP25 (Rho GTPase activating protein 25)
- GOLGA5 (golgin A5)
- PNKD (PNKD metallo-beta-lactamase domain containing)
- PSME3 (proteasome activator subunit 3)
- COLGALT2 (collagen beta(1-O)galactosyltransferase 2)
- FJX1 (four-jointed box kinase 1)
- FBXO33 (F-box protein 33)
- RIDA (reactive intermediate imine deaminase A)
- TRIM41 (tripartite motif containing 41)
- DPP8 (dipeptidyl peptidase 8)
- ACO2 (aconitase 2)
- POLR2E (RNA polymerase II, I and III subunit E)
- LINC01116 (long independently transcribed non-coding RNA 1116)
- SACK1D (scaffolding CK1 anchoring protein D)
- ANXA4 (annexin A4)
- SNX21 (sorting nexin family member 21)
- TM7SF3 (transmembrane 7 superfamily member 3)
- COPS9 (COP9 signalosome subunit 9)
- RTN4IP1 (reticulon 4 interacting protein 1)
- CAMK2G (calcium/calmodulin dependent protein kinase II gamma)

Low expression (173):
LGALS7, OPN1LW, ACTL9, UCMA, OGN, CPZ, DBX1, NPPB, ACSM1, ZNF264, HDHD5-AS1, ZNF843, ETV3, SMTNL2, CBLN3, LCN9, ZNF512, NXF2, MIR646HG, GH1, RNF187, CWC15, TIGD4, BCL2L10, PABPC1,
RPRD2, POFUT1, MRGPRE, FGF21, ZNF569, KCNJ5, H2BC7, ZNRF2, KCNK13, H2AB2, NR0B2, NR5A2, UTP23, GINS4, H2AC12, PPP1R27, FGF6, PTH2, GUCY2GP, DNAAF3, LCE2A, MTMR8, ZNF615, UNKL, OR5AP2,
ARB2A, SLC5A5, HID1, TMEM207, SERPINE1, MUC5AC, ZNF704, TMIGD2, TREX2, CDKN2AIP, PLA2G4D, KPLCE, TERT, ORM2, DPRX, KCND1, ZNF677, VESTAR, MFN1, ITPRID1, FOXD2, SLC16A8, TAS1R1, RPP38-DT, PHKG1,
CCDC166, PGBDF, PRPF40A, SHOX, N4BP2, ARHGEF5, GGTLC2, IPMK, POLR1G, FBXW8, PTGDR, ENO4, ZNF572, COL3A1, SPRYD4, INVS, MATN1, MYL2, HMGB1, FOXN3-AS1, NPC1L1, OR10V1, VHRT, COXFA4L3, PYM1,
RIPK1, ELOA3P, UCN3, ZNF805, PDE3A, CD3E, C1GALT1C1, DPM3, GIPC3, SP4, PLD2, TP53, KHSRP, SALL4, F2RL3, PMS2P5, TROAP, GIP, MAU2, H4C6, HMGA2, LONRF3, KLK12, CEP57, H2BC6,
ANKMY1, THSD7A, LMNTD2, PRRG2, KRTAP6-3, LEMD2, C5orf46, PFN4, HAMP, CIMIP2C, UBE2R2, POM121C, TMEM102, PCDHB1, DCLRE1B, ECE2, CALB2, ABCA4, IRGC, HNRNPU, CELF6, LINC00310, PGF, KCNK17, SEC14L4,
AGXT, NDNF, H2AC13, APOBEC3B, PITX3, ESPNL, PITX2, MAP2K7, ZNF446, KRTAP12-1, MAGEA10, ZNF581, HCAR2, MYL11, WFS1, SP3, SLC35G1, XPNPEP2, HPD, SLC22A25, ERBB2, ZNHIT2, WDR90

Gene list: precentral gyrus, left, superior lateral aspect of gyrus
